# ZNF99 (zinc finger protein 99)

Organism: Homo sapiens
Source: ChEA3 tissue library, innate immunity
Content: genes co-expressed with the factor in samples of this tissue

Co-expressed genes (300):
KCNA7 PCDHGA8 CCNB3P1 KIR3DX1 AMER3 PLA2R1 ELAPOR1 CATSPERG C8orf34 PLPP2 RP11-44D5.1 SLC35G5 RP11-111M22.2 PCDHB1 USHBP1 CFAP97D1 DNAH2 SEC14L6 PKD1L2 GYG2P1 KLB OPRD1 RP11-307A17.2 SPINK9 EML6
RPS6KA5 GCNT3 ETFBKMT GDPGP1 EFCAB11 SCRG1 ZNF665 SACK1F GRM6 MANSC1 PGM5P2 EYS SPP2 CFAP221 GALR1 SPIRE2 SAG GPLD1 AC073065.3 CHST6 WFDC1 RP5-994D16.11 LIPH ALG14 ATP1A4
LRRC74B FBXL18 FAM221A PGBD4 CFAP92 ABO RBM22P2 RP11-451G4.2 CTRC TRIM73 FAM107A ZNF280B TOGARAM2 C2orf81 GJD2 ZNF726 POU2AF1 KCNJ6 CA5A CRX ZNF19 INMT TSPAN10 POTEC DNAJC22
KLRD1 DEPDC4 HNF4A ZBTB8B MOGAT3 CHRM5 AC008132.13 C6orf132 RHD TCF23 HNRNPA1P54 PCDHA5 KLK2 SLC9A4 IGSF9 MCF2L2 MGAT4C CRPPA CMB9-22P13.1 IZUMO2 TRIM72 FUT2 ACSBG1 ZC3H8 B3GALT5
MYO15A ABRAXAS1 GTF2IRD2 MYLK3 CYP27C1 CIBAR1P2 SCNN1A NOS1 ZYG11A AL023875.1 TTPAL ZNF527 PATJ ZIK1P1 TYRO3 LYPD5 HYKK IQCF1 TMEM17 STMND1 TMTC3 ZNF829 NPFFR1 ZBTB8A MAB21L3
GSTO2 SLC27A5 PDE6A NLRP8 RSPH10B CFAP107 METTL8 POLN FOXL2NB RASSF6 TMPRSS4 COL28A1 METTL21A MYCBPAP PPIAL4G NMD3 WDR31 NEK5 ADGRF1 RP5-1198O20.5 RP11-154D6.2 CYP1A2 TRIML2 CHST12 ADGRD2
NANOG LRRC74BNL AC009060.1 KLK11 ADRA1A RNFT2 ZNF891 MRPS17P1 ZBTB25 TRIM58 ZNF835 PCDHB11 RIC8B TFAP4 FGD5P1 ZNF442 ONECUT3 CTD-2521M24.4 C6orf141 PAEP RPSAP36 HTN1 GEMIN6 EXPH5 EFCAB6
CNKSR3 ZNF26 RP11-93O17.2 BTBD9 SLC3A1 VSIG10 CTD-2062F14.2 SERPINA10 DCD ZNF426 HERC2P8 STRC WTIP SLC13A5 C12orf60 FRMD1 RP11-628J14.1 KCNH5 GSDMB CYP3A5 ZNF626 CEP41 DENND2C REXO1L1P MROH7
HLA-V RAD54L2 ZNF493 CYP2C9 MIXL1 RP11-229P13.2 NAP1L6P CYB5R5 COMP RP11-578F21.4 AC008914.1 MEIOC HSD17B2 NUDT6 ASB3 YWHAQP5 SPATA17 STAP2 RP11-473P24.2 KCNV1 NOS3 ZNF850 ZNF765 RP11-38O23.4 AARD
ZNF233 CPEB1 GNRHR2 MMS22L SIX3 ATP10B LRRC2 MRPS23 GRAMD4P3 HERC2P5 ZNF793 ZNF383 ITGA10 SPATA6L SLC2A11 MOBP AC006509.7 ZNF546 CCDC169 OFCC1 PLAG1 AC008565.1 RP11-350O14.18 KCNE4 NOX4
SCYL3 CEACAM22P FUT1 MPLKIP ZNF70 ZNF321P NAALADL2 GOLGA6L2 CCDC122 RP11-484L7.1 RP11-386I23.1 BORCS8 SPATA31C1 AC074141.3 BPHL KARS1P3 CDH15 FAM153CP CA14 MARCKSL1P2 ZNF556 NWD1 RP11-15G8.1 AC156455.2 DRC8
ZNHIT1 SLC1A6 SLC5A5 ERBB3 SLC24A2 EFCAB3 CCDC83 DIPK2B SHOX MS4A2 TMEM144 HINFP ZNF716 RP11-1348G14.1 GLIPR1L2 RASEF TRIM41 SLC52A1 CLEC3A LGI1 ATAD3C ANKS4B FSD2 RP11-402K9.1 PLA2G4D
